GO term: DNA damage tolerance
Species: Bos taurus
Database: Gene Ontology annotations
Description: A process that promotes the bypass of single-stranded DNA lesions encountered by DNA polymerases during DNA replication, thereby preventing replication fork stalling and allowing completion of DNA replication without removing the damage.
Identifier: GO:0006301
Synonyms: postreplication DNA repair; postreplication repair
Parent terms: is a DNA metabolic process; is a DNA damage response; part of DNA replication
Child terms with annotated genes: translesion synthesis (18)
Aspect: biological process
Evidence codes: IBA biological aspect of ancestor; IEA electronic annotation

Genes annotated directly: involved in, IBA (4):
- AKTIP (AKT interacting protein)
- UBE2N (ubiquitin conjugating enzyme E2 N)
- UBE2V1 (ubiquitin conjugating enzyme E2 V1)
- UBE2V2 (ubiquitin conjugating enzyme E2 V2)

Genes annotated directly: involved in, IEA (4):
- BRCA1 (BRCA1 DNA repair associated)
- MSH2 (mutS homolog 2)
- POLH (DNA polymerase eta)
- RAD18 (RAD18 E3 ubiquitin protein ligase)

Further genes annotated to more specific terms (17):
DTL, FAAP20, MAD2L2, PARP10, PCLAF, PCNA, POLD1, POLE2, POLI, POLN, POLQ, PRIMPOL, REV1, REV3L, SPRTN, VCP, ZBTB1
